GO term: nitric-oxide synthase inhibitor activity
Species: Gallus gallus
Database: Gene Ontology annotations
Description: Binds to and stops, prevents or reduces the activity of nitric oxide synthase.
Identifier: GO:0036487
Synonyms: nitric oxide synthase inhibitor activity; NOS inhibitor activity
Parent terms: is a enzyme inhibitor activity; is a nitric-oxide synthase regulator activity
Aspect: molecular function
Evidence codes: IEA electronic annotation

Genes annotated directly (3):
- ATP2B4 (ATPase plasma membrane Ca2+ transporting 4): enables, IEA
- CAV1 (caveolin 1): enables, IEA
- F1NKG5: enables, IEA
